PD179474
Homo sapiens, Probes & Drugs

Targets (4):
- OPRK1 (opioid receptor kappa 1): cellular pActivity 5.77
- OPRL1 (opioid related nociceptin receptor 1): cellular pActivity 7.62
- OPRD1 (opioid receptor delta 1): cellular pActivity 5.2
- OPRM1 (opioid receptor mu 1): cellular pActivity 6.03
